GO term: DNA topoisomerase type II (double strand cut, ATP-hydrolyzing) activity
Species: Dictyostelium discoideum
Database: Gene Ontology annotations
Description: Catalysis of a DNA topological transformation by transiently cleaving a pair of complementary DNA strands to form a gate through which a second double-stranded DNA segment is passed, after which the severed strands in the first DNA segment are rejoined, driven by ATP hydrolysis. The enzyme changes the linking number in multiples of 2.
Identifier: GO:0003918
Synonyms: DNA topoisomerase type II activity
Parent terms: is a DNA topoisomerase activity; is a ATP-dependent activity, acting on DNA
Aspect: molecular function
Evidence codes: IBA biological aspect of ancestor; IEA electronic annotation; ISS sequence or structural similarity

Genes annotated directly (2):
- top2 (DNA topoisomerase II): enables, IEA; ISS; IBA
- top2mt (DNA topoisomerase II): enables, IEA; IBA
